# SHC-mediated cascade:FGFR2

Organism: Homo sapiens
Source: Harmonizome dataset Reactome Pathways 2024
Set type: pathway
Association: protein-pathway associations from curated pathways
Measurement: association by literature curation

Genes (23):
FGFR2, FGF10, FGF22, KRAS, FGF23, FGF7, FGF16, FGF2, FGF4, FGF6, SOS1, FGF20, SHC1, FGF9, FGF17, FGF3, HRAS, FGF1, FGF5, FGF8, NRAS, GRB2, FGF18

Link: https://reactome.org/PathwayBrowser/#/R-HSA-5654699
